GO term: regulation of anatomical structure morphogenesis
Species: Sus scrofa
Database: Gene Ontology annotations
Description: Any process that modulates the frequency, rate or extent of anatomical structure morphogenesis.
Identifier: GO:0022603
Synonyms: regulation of morphogenesis
Parent terms: is a regulation of developmental process
Regulates: regulates anatomical structure morphogenesis
Child terms with annotated genes: inhibition of neuroepithelial cell differentiation (1); regulation of germinal center formation (4); regulation of gastrulation (5); regulation of mitochondrial fusion (8); regulation of somitogenesis (4); regulation of cell morphogenesis (103); regulation of angiogenesis (161); regulation of dendrite morphogenesis (28); regulation of axonogenesis (53); regulation of blood vessel remodeling (2); regulation of morphogenesis of a branching structure (26); regulation of dendritic spine morphogenesis (17); regulation of mitochondrial fission (15); regulation of lymphangiogenesis (1); regulation of morphogenesis of an epithelium (31); regulation of artery morphogenesis (3); regulation of animal organ morphogenesis (29); negative regulation of blood vessel morphogenesis (62)
Aspect: biological process
Further genes annotated only to more specific terms: 382
Evidence codes: IEA electronic annotation

Genes annotated directly: involved in, IEA (6):
- HGF (hepatocyte growth factor)
- MACF1 (microtubule actin crosslinking factor 1)
- PIK3CD (phosphatidylinositol-4,5-bisphosphate 3-kinase catalytic subunit delta)
- PRKN (parkin RBR E3 ubiquitin protein ligase)
- ROBO1 (roundabout guidance receptor 1)
- ROBO2 (roundabout guidance receptor 2)
